# podosome assembly

Organism: Canis lupus familiaris
Source: Gene Ontology annotations
Aspect: biological process
Evidence codes: IBA biological aspect of ancestor; IEA electronic annotation

The aggregation, arrangement and bonding together of a set of components to form a podosome, an actin-rich adhesion structure characterized by formation upon cell substrate contact and localization at the substrate-attached part of the cell.

Genes annotated directly (3):
- BIN2 (bridging integrator 2): involved in, IBA; IEA
- FARP2 (FERM, ARH/RhoGEF and pleckstrin domain protein 2): involved in, IEA
- SH3PXD2B (SH3 and PX domains 2B): involved in, IEA

Identifier: GO:0071800
Parent terms: is a protein-containing complex assembly; is a plasma membrane bounded cell projection assembly
